Gene list: HNF4A
Organism: Homo sapiens
Source: Harmonizome dataset ChEA Transcription Factor Targets (part 1 of 2)
Set type: transcription factor
Association: target gene-transcription factor associations from low-throughput or high-throughput transcription factor functional studies
Measurement: association by data aggregation
hepatocyte nuclear factor 4, alpha. The protein encoded by this gene is a nuclear transcription factor which binds DNA as a homodimer. The encoded protein controls the expression of several genes, including hepatocyte nuclear factor 1 alpha, a transcription factor which regulates the expression of several hepatic genes. This gene may play a role in development of the liver, kidney, and intestines. Mutations in this gene have been associated with monogenic autosomal dominant non-insulin-dependent diabetes mellitus type I. Alternative splicing of this gene results in multiple transcript variants encoding several different isoforms. [provided by RefSeq, Apr 2012] (NCBI Entrez Gene Database, 3172)
Link: http://www.ncbi.nlm.nih.gov/gene/3172

Genes (6487):
A1BG A1CF A2M AAAS AADAC AADACL4 AAK1 AAMDC AAR2 AARS1 AASS AATF ABAT ABCA1 ABCA2 ABCA4 ABCA5 ABCA8 ABCA9 ABCB1 ABCB11 ABCB5 ABCB6 ABCC1 ABCC10
ABCC11 ABCC2 ABCC3 ABCC4 ABCC5 ABCC6 ABCD3 ABCD4 ABCF2 ABCG2 ABCG5 ABHD1 ABHD12 ABHD12B ABHD14B ABHD17B ABHD18 ABHD2 ABHD5 ABHD6 ABI1 ABL1 ABL2 ABLIM1 ABLIM2
ABLIM3 ABRAXAS1 ABT1 ABTB2 ABTB3 ACAA1 ACAA2 ACACA ACACB ACAD10 ACAD11 ACADL ACADM ACADS ACADSB ACAP2 ACAT2 ACBD5 ACBD6 ACCS ACE2 ACER3 ACHE ACIN1 ACKR2
ACLY ACMSD ACO1 ACOT12 ACOT13 ACOT2 ACOT7 ACOT8 ACOT9 ACOX1 ACOX2 ACOXL ACP1 ACP2 ACP6 ACSF2 ACSL1 ACSL3 ACSL4 ACSL5 ACSL6 ACSM1 ACSM2A ACSM2B ACSM3
ACSM5 ACSM6 ACSS1 ACSS2 ACSS3 ACTB ACTG1 ACTMAP ACTN1 ACTN2 ACTN4 ACTR10 ACTR1A ACTR3 ACTR6 ACVR1 ACVR1B ACVR2A ACVR2B ACY3 ACYP2 ADAM10 ADAM19 ADAM21 ADAM22
ADAM23 ADAM32 ADAM9 ADAMTS12 ADAMTS14 ADAMTS16 ADAMTS17 ADAMTS2 ADAMTS4 ADAMTS6 ADAMTS9 ADAMTSL1 ADAMTSL3 ADAP1 ADAP2 ADARB2 ADAT2 ADCK1 ADCK5 ADCY1 ADCY10 ADCY4 ADCY5 ADCY6 ADCY7
ADCY8 ADCY9 ADD1 ADD3 ADGRA3 ADGRD1 ADGRG1 ADGRG6 ADGRG7 ADGRL2 ADGRV1 ADH4 ADH6 ADI1 ADIG ADIPOR2 ADK ADO ADORA3 ADPRHL1 ADRA1D ADRB3 ADSS1 ADTRP AFAP1
AFAP1L1 AFDN AFF1 AFF3 AFG1L AFG2A AFP AFTPH AGAP1 AGBL2 AGBL5 AGER AGFG2 AGGF1 AGMAT AGO1 AGO2 AGPAT1 AGPAT2 AGPAT3 AGPAT4 AGPS AGRN AGT AGTR1
AGTRAP AGXT AGXT2 AHCTF1 AHCY AHCYL1 AHCYL2 AHDC1 AHNAK AHSG AIF1 AIFM1 AIFM2 AIFM3 AIG1 AIMP1 AIMP2 AIRIM AJUBA AK2 AK3 AK7 AKAP1 AKAP10 AKAP12
AKAP13 AKAP14 AKAP7 AKAP8L AKAP9 AKIRIN1 AKIRIN2 AKNA AKNAD1 AKR1A1 AKR1C2 AKR1C4 AKR1D1 AKT1 AKT2 AKT3 AKTIP ALAD ALAS1 ALB ALCAM ALDH18A1 ALDH1A1 ALDH1B1 ALDH1L1
ALDH2 ALDH3A1 ALDH3A2 ALDH3B1 ALDH4A1 ALDH5A1 ALDH6A1 ALDH7A1 ALDH8A1 ALDOB ALG11 ALG14 ALG8 ALG9 ALK ALKBH1 ALKBH3 ALKBH7 ALKBH8 ALLC ALMS1 ALOX15 ALOXE3 ALPI ALPK2
ALX3 AMACR AMBP AMBRA1 AMDHD1 AMDHD2 AMFR AMIGO2 AMN AMOTL1 AMOTL2 AMPD3 AMT ANAPC2 ANAPC5 ANG ANGPTL4 ANK2 ANKFY1 ANKH ANKHD1 ANKRD1 ANKRD11 ANKRD12 ANKRD13A
ANKRD17 ANKRD27 ANKRD29 ANKRD39 ANKRD44 ANKRD46 ANKRD52 ANKRD55 ANKRD6 ANKS1A ANKS1B ANKS4B ANO6 ANO7 ANO8 ANO9 ANP32A ANPEP ANTXR1 ANTXR2 ANXA11 ANXA13 ANXA2 ANXA4 ANXA5
ANXA6 ANXA7 AOC3 AOPEP AOX1 AP1AR AP1B1 AP1M1 AP1S2 AP1S3 AP2A1 AP2A2 AP2B1 AP2M1 AP2S1 AP3B1 AP3S1 AP3S2 AP4S1 AP5M1 AP5S1 AP5Z1 APBA1 APBA2 APBA3
APBB2 APEX2 APLP2 APMAP APOA1 APOA2 APOA4 APOB APOBEC3A APOC3 APOC4 APOH APOL1 APOL5 APOL6 APOM APOO APRG1 AQP11 AQP3 AQP4 AQP7 AQP8 AQR ARAP1
ARB2A AREL1 ARF6 ARFGAP3 ARFGEF2 ARFGEF3 ARFIP1 ARHGAP1 ARHGAP10 ARHGAP12 ARHGAP17 ARHGAP18 ARHGAP21 ARHGAP22 ARHGAP24 ARHGAP26 ARHGAP27 ARHGAP29 ARHGAP33 ARHGAP35 ARHGAP39 ARHGAP5 ARHGAP9 ARHGEF1 ARHGEF10L
ARHGEF12 ARHGEF16 ARHGEF17 ARHGEF2 ARHGEF26 ARHGEF28 ARHGEF3 ARHGEF39 ARID1A ARID1B ARID3A ARID3C ARID4B ARID5A ARID5B ARK2N ARL1 ARL15 ARL4D ARL5A ARL6IP6 ARMC1 ARMC12 ARMC2 ARMC5
ARMH3 ARNT ARPC1B ARPC3 ARPC5 ARRB1 ARRB2 ARRDC2 ARRDC4 ARRDC5 ARSB ARSG ART3 ART4 ARVCF AS3MT ASAH1 ASAH2 ASAP1 ASAP2 ASAP3 ASB1 ASB13 ASB15 ASB16-AS1
ASB4 ASB7 ASB9 ASCL1 ASF1B ASGR1 ASGR2 ASH2L ASIC1 ASIC2 ASIP ASL ASPH ASPSCR1 ASRGL1 ASS1 ASTE1 ASTN2 ASXL1 ASXL2 ATAD1 ATAD2 ATAT1 ATE1 ATF2
ATF4 ATF5 ATF6 ATF6B ATF7IP ATF7IP2 ATG12 ATG13 ATG16L1 ATG2A ATG4B ATG4C ATG5 ATG7 ATL2 ATM ATOH8 ATOSB ATOX1 ATP10A ATP11A ATP13A1 ATP13A3 ATP1A1 ATP1A2
ATP23 ATP2A2 ATP2B1 ATP2B2 ATP5MC1 ATP5MC3 ATP5ME ATP5MF ATP5MG ATP5MJ ATP5MK ATP5PF ATP6V0A1 ATP6V0B ATP6V0D1 ATP6V0D2 ATP6V0E2 ATP6V1B1 ATP6V1D ATP6V1G1 ATP6V1H ATP7B ATP8B1 ATP8B2 ATP9A
ATP9B ATPAF2 ATPSCKMT ATRN ATXN1 ATXN10 ATXN2 ATXN2L ATXN7 ATXN7L1 AUNIP AURKA AURKAIP1 AURKB AUTS2 AVIL AVL9 AVPI1 AVPR1B AXDND1 AXIN2 AXL B3GALNT2 B3GALT1 B3GALT4
B3GLCT B3GNT2 B3GNT3 B4GALNT2 B4GALNT3 B4GALNT4 B4GALT1 B4GALT4 B4GALT5 B9D1 BAAT BABAM2 BACH1 BAD BAG2 BAG3 BAG6 BAHCC1 BAIAP2 BAIAP2L2 BANF2 BANP BARX2 BATF2 BAZ1A
BAZ1B BAZ2B BBC3 BBOX1 BBS9 BBX BCAR3 BCAS1 BCAS3 BCAS4 BCAT1 BCHE BCL2 BCL2A1 BCL2L1 BCL2L10 BCL2L11 BCL2L13 BCL2L14 BCL3 BCL6 BCL7C BCL9 BCL9L BCLAF1
BCOR BCR BDH1 BDH2 BDP1 BECN1 BEST1 BFAR BFSP2 BHMT BICC1 BICD1 BICRA BICRAL BID BIK BIRC2 BIRC6 BIVM BKGD BLCAP BLM BLNK BLOC1S1 BLOC1S2
BLTP3B BLVRA BLVRB BMERB1 BMF BMP2K BMPER BMPR1A BMS1 BNC2 BNIP3 BNIP5 BOD1 BOD1L1 BOK BOLA1 BOLA3 BORCS5 BORCS6 BORCS7 BPHL BPI BPIFB2 BPIFB6 BPNT1
BRAF BRAP BRCA1 BRD2 BRD4 BRD7 BRD8 BRF2 BRINP3 BRIP1 BRMS1 BRMS1L BRPF3 BSDC1 BSN BST1 BTBD10 BTBD16 BTBD9 BTC BTF3L4 BTN2A3P BTN3A2 BTN3A3 BTNL3
BTNL8 BTRC BUB1B BUB3 BYSL BZW1 C10orf95 C11orf24 C11ORF48 C11orf52 C11orf58 C11orf65 C12orf42 C12orf43 C14orf119 C17orf75 C18ORF21 C18orf32 C19orf12 C19orf33 C1D C1GALT1 C1orf105 C1orf115 C1orf159
C1orf174 C1orf198 C1orf21 C1orf210 C1orf53 C1orf54 C1QTNF1 C1QTNF3 C1QTNF6 C1QTNF8 C1S C2 C21orf91 C2CD2 C2CD3 C2orf42 C2orf76 C3 C4BPB C4orf17 C5 C5AR1 C5orf15 C5orf24 C6orf62
C6orf89 C8A C8B C8orf58 C9orf153 C9orf50 C9orf72 CA10 CA5A CAAP1 CAB39 CAB39L CABCOCO1 CABIN1 CABLES1 CACFD1 CACNA1C CACNA1D CACNA1E CACNA1G CACNA2D4 CACNB2 CACNB4 CACNG4 CACYBP
CADM1 CADPS CADPS2 CALCOCO1 CALCRL CALD1 CALM2 CALM3 CALML3 CALR3 CAMK1D CAMK2D CAMK2G CAMK2N1 CAMK4 CAMKMT CAMKV CAMLG CAMTA1 CAND1 CAP1 CAP2 CAPG CAPN10 CAPN11
CAPN13 CAPN15 CAPN2 CAPN3 CAPN5 CAPN9 CAPRIN2 CAPZB CARD10 CARD11 CARD14 CARD16 CARD19 CARF CARHSP1 CARM1 CARMIL3 CARNMT1 CARS2 CASD1 CASK CASKIN1 CASKIN2 CASP10 CASP5
CASP9 CASQ1 CASS4 CAST CASZ1 CAT CATIP CATSPER3 CAVIN1 CBARP CBFA2T2 CBLB CBLC CBLL1 CBLN3 CBR4 CBS CBX4 CCAR1 CCBE1 CCDC102B CCDC107 CCDC117 CCDC12 CCDC124
CCDC126 CCDC13 CCDC138 CCDC142 CCDC146 CCDC148 CCDC150 CCDC170 CCDC174 CCDC18 CCDC186 CCDC197 CCDC25 CCDC27 CCDC28A CCDC33 CCDC34 CCDC38 CCDC43 CCDC47 CCDC50 CCDC59 CCDC60 CCDC68 CCDC71
CCDC77 CCDC83 CCDC86 CCDC87 CCDC88A CCDC88C CCDC90B CCDC92 CCDC93 CCDC97 CCL14 CCL16 CCL19 CCL20 CCM2 CCN2 CCNB1 CCNB1IP1 CCND1 CCND2 CCNI CCNJL CCNL1 CCNL2 CCNP
CCNT2 CCNY CCNYL1 CCP110 CCPG1 CCR6 CCSER2 CCT3 CCT6B CCT7 CCT8 CD14 CD160 CD163 CD19 CD248 CD2AP CD2BP2 CD302 CD36 CD3E CD4 CD44 CD74 CD86
CD8B CD9 CD99 CDA CDC123 CDC14A CDC14B CDC25B CDC34 CDC37L1 CDC40 CDC42BPA CDC42EP2 CDC42EP4 CDC5L CDC6 CDCA2 CDCA3 CDCA5 CDH1 CDH18 CDH2 CDH23 CDH4 CDIN1
CDIP1 CDK10 CDK11B CDK12 CDK13 CDK14 CDK17 CDK19 CDK3 CDK5 CDK5RAP1 CDK5RAP2 CDK5RAP3 CDK6 CDK8 CDKAL1 CDKL3 CDKL4 CDKL5 CDKN1A CDKN1B CDKN2AIP CDON CDR2 CDS2
CDX2 CDYL CEACAM16 CEACAM18 CEBPA CEBPB CELA3A CELA3B CELSR1 CELSR2 CEMIP CEMIP2 CEMP1 CENPE CENPL CENPP CENPS CENPT CEP112 CEP126 CEP128 CEP135 CEP152 CEP162 CEP170
CEP19 CEP250 CEP290 CEP43 CEP68 CEP83 CEP85 CEP97 CERK CERKL CERS2 CERS4 CERS5 CERS6 CERT1 CES1 CES5A CETN1 CETP CFAP126 CFAP20 CFAP210 CFAP298 CFAP299 CFAP43
CFAP61 CFAP68 CFAP69 CFAP70 CFAP91 CFB CFDP1 CFHR4 CFI CFLAR CGA CGN CGNL1 CHADL CHAF1A CHCHD3 CHCHD4 CHCHD5 CHCHD6 CHD1L CHD2 CHD5 CHD6 CHD7 CHD9
CHDH CHEK2 CHKA CHL1 CHLSN CHMP3 CHMP4A CHMP4B CHMP5 CHN2 CHORDC1 CHP1 CHPF CHPT1 CHRAC1 CHRDL2 CHRNA2 CHRNA4 CHST13 CHST14 CHST15 CHST3 CHST5 CHST9 CHUK
CIAO2A CIAPIN1 CIB4 CIDEC CIITA CIMIP6 CIPC CIT CITED2 CKAP2L CLASP1 CLASRP CLCN2 CLCN6 CLCNKB CLDN1 CLDN11 CLDN12 CLDN14 CLDN15 CLDN16 CLDN19 CLDN2 CLDN3 CLDN4
CLDN6 CLDN7 CLDN9 CLEC16A CLHC1 CLIC1 CLIC4 CLIC5 CLIP1 CLIP2 CLK1 CLK4 CLMN CLN3 CLN6 CLNS1A CLOCK CLPB CLPTM1 CLPX CLRN3 CLSPN CLSTN1 CLTA CLTC
CLTCL1 CLU CLUH CLVS1 CLVS2 CLYBL CMC1 CMIP CMKLR1 CMPK1 CMTM4 CMTM8 CMTR2 CMYA5 CNDP1 CNEP1R1 CNGB1 CNIH1 CNIH3 CNIH4 CNKSR3 CNN3 CNNM1 CNNM2 CNNM3
CNOT1 CNOT10 CNOT11 CNOT12 CNOT2 CNOT6 CNOT9 CNPPD1 CNPY3 CNRIP1 CNST CNTN5 CNTNAP2 CNTNAP4 COA1 COA3 COA4 COA6 COA7 COASY COBL COBLL1 COG1 COG2 COG3
COG5 COG7 COL13A1 COL16A1 COL18A1 COL26A1 COL27A1 COL4A3 COL4A4 COL4A6 COL5A2 COL9A3 COLEC11 COLEC12 COMMD2 COMMD4 COMMD7 COMP COMT COMTD1 COP1 COPA COPE COPS2 COPS4
COPS7A COPS8 COQ3 COQ5 COQ7 COQ8A COQ8B CORIN CORO1C CORO2A CORO7 COX11 COX16 COX17 COX19 COX6C COX7A2L COX7B2 COX7C CP CPAP CPB2 CPD CPE CPEB3
CPEB4 CPLX1 CPLX2 CPM CPN1 CPN2 CPNE4 CPNE5 CPNE6 CPNE7 CPNE8 CPQ CPS1 CPSF2 CPT1A CPT2 CPVL CPXM2 CR1 CRACD CRACDL CRADD CREB3L2 CREB3L3 CREBL2
CREBZF CREM CRIM1 CRK CRKL CRLF1 CRLS1 CRTC1 CRTC2 CRTC3 CRY2 CRYAA CRYAB CRYBG1 CRYBG2 CRYGC CRYL1 CRYM CRYZ CRYZL1 CS CSAD CSDE1 CSE1L CSF1R
CSF3R CSK CSMD1 CSMD2 CSNK1A1 CSNK1D CSNK1G1 CSNK2A1 CSNK2B CSPP1 CSRNP2 CSRNP3 CSRP1 CST5 CSTB CSTF1 CSTPP1 CTCFL CTDNEP1 CTDP1 CTDSP1 CTDSP2 CTDSPL CTH CTIF
CTNNA1 CTNNA3 CTNNB1 CTNNBIP1 CTNNBL1 CTNND1 CTNND2 CTNS CTR9 CTSB CTSH CTSO CTSZ CTTNBP2 CTU1 CUEDC1 CUEDC2 CUL2 CUL4A CUL4B CUL7 CUTA CUTC CUX1 CWC15
CWC25 CWF19L1 CWF19L2 CX3CL1 CXADR CXCL16 CXCL17 CXCL2 CXCL5 CXXC4 CXXC5 CYB561 CYB561A3 CYB5A CYB5B CYB5R3 CYCS CYFIP2 CYGB CYP17A1 CYP19A1 CYP1A1 CYP1B1 CYP27A1 CYP27B1
CYP2A13 CYP2A6 CYP2C18 CYP2E1 CYP2J2 CYP2S1 CYP39A1 CYP3A4 CYP3A43 CYP3A5 CYP3A7 CYP4A11 CYP4F11 CYP4F12 CYP4F22 CYP4F3 CYP7A1 CYP8B1 CYREN CYRIA CYRIB CYSTM1 CYTH1 D2HGDH DAAM1
DAB1 DAB2 DAB2IP DACH2 DACT2 DAD1 DAG1 DAGLA DAGLB DAO DAP DAPK1 DARS1 DARS2 DAZAP1 DBP DBR1 DCAF1 DCAF11 DCAF17 DCAF7 DCAF8 DCAKD DCBLD1 DCBLD2
DCDC2 DCK DCLK2 DCLRE1C DCP1B DCP2 DCPH1 DCTD DCTN2 DCTPP1 DCUN1D1 DCUN1D3 DCXR DDAH1 DDB1 DDB2 DDC DDI2 DDIT3 DDIT4 DDR2 DDX10 DDX18 DDX19A DDX19B
DDX23 DDX28 DDX31 DDX39A DDX42 DDX46 DDX54 DDX56 DDX6 DEAF1 DECR2 DEF6 DENND10 DENND11 DENND1A DENND1B DENND1C DENND2A DENND2B DENND3 DENND4A DENND4B DENND5B DENR DEPDC1B
DEPDC5 DEPDC7 DEPTOR DERA DEXI DFFA DGAT1 DGAT2 DGKD DGLUCY DHCR24 DHCR7 DHFR DHODH DHPS DHRS1 DHRS2 DHRS3 DHRS4 DHRS7B DHRSX DHX16 DHX30 DHX33 DHX34
DHX35 DHX57 DHX8 DIAPH1 DIAPH2 DIAPH3 DIDO1 DIO1 DIP2B DIP2C DIPK1A DIS3L2 DISC1 DISP1 DISP2 DIXDC1 DKK1 DKK3 DKK4 DLAT DLC1 DLG1 DLG2 DLG4 DLG5
DLGAP1 DLGAP4 DLST DLX2 DLX4 DMAP1 DMD DMGDH DMXL1 DMXL2 DNAAF10 DNAAF2 DNAAF4 DNAAF5 DNAAF9 DNAH1 DNAH11 DNAH12 DNAH14 DNAH8 DNAI1 DNAI7 DNAJA1 DNAJB12 DNAJB5
DNAJC11 DNAJC12 DNAJC14 DNAJC15 DNAJC17 DNAJC19 DNAJC2 DNAJC22 DNAJC30 DNAJC6 DNAJC7 DNAJC8 DNAJC9 DNASE1L3 DNM2 DNM3 DNMBP DNMT3A DNMT3B DNPEP DNPH1 DNTT DNTTIP1 DNTTIP2 DOCK1
DOCK3 DOCK4 DOCK5 DOCK6 DOCK7 DOK4 DOK5 DOK6 DOLPP1 DOP1B DOT1L DPAGT1 DPF3 DPH2 DPH5 DPM1 DPP10 DPP3 DPP4 DPP6 DPYD DPYSL2 DPYSL4 DPYSL5 DRAM2
DRC10 DRC11 DRC2 DRC7 DRC8 DRC9 DRG1 DRG2 DSCAML1 DSCR8 DSG2 DSG4 DSP DST DSTN DSTYK DTD1 DTL DTNB DTNBP1 DTX4 DUS2 DUSP1 DUSP10 DUSP11
DUSP13B DUSP14 DUSP16 DUSP19 DUSP3 DUSP6 DUSP9 DVL2 DXO DYM DYNC1I2 DYNC1LI2 DYNC2I1 DYNC2I2 DYNC2LI1 DYNLRB1 DYRK1A DYSF DZANK1 E2F2 E2F3 E2F5 EAPP EARS2 EBF3
ECD ECE1 ECHDC1 ECHDC2 ECHDC3 ECHS1 ECI2 ECPAS ECT2 ECT2L EDAR EDARADD EDC3 EDEM1 EDEM2 EDIL3 EDN1 EEA1 EED EEF1A1 EEF1B2 EEF1E1 EEF2K EEFSEC EEPD1
EFCAB11 EFCAB12 EFCAB13 EFHD2 EFL1 EFNA1 EFTUD2 EGF EGFLAM EGFR EGLN1 EGLN2 EHBP1 EHD1 EHD4 EHHADH EHMT1 EHMT2 EIF1AD EIF2AK1 EIF2AK3 EIF2AK4 EIF2B3 EIF2B4 EIF2S2
EIF3A EIF3D EIF3F EIF3L EIF4A2 EIF4A3 EIF4B EIF4EBP2 EIF4G3 EIF5A2 EIF5B EIF6 EIPR1 ELAPOR1 ELAVL3 ELF2 ELF5 ELK3 ELK4 ELL ELL2 ELMO1 ELMO2 ELMOD2 ELMOD3
ELOC ELOVL2 ELOVL5 ELOVL6 ELP1 ELP2 ELP3 ELP6 EMC1 EMC2 EMC4 EMC7 EMC9 EMG1 EMID1 EML1 EML4 EMP1 EMP2 EMSY ENC1 ENDOD1 ENKUR ENOX2 ENPP1
ENPP2 ENPP6 ENPP7 ENTPD1 ENTPD2 ENTPD5 ENTPD6 ENTPD7 EP300 EPAS1 EPB41 EPB41L1 EPB41L2 EPB41L4B EPB41L5 EPCAM EPDR1 EPHA1 EPHA2 EPHA4 EPHB2 EPHB4 EPHX1 EPHX2 EPHX4
EPN1 EPN3 EPO EPOP EPS15 EPS8 EPS8L2 EPS8L3 ERBB2 ERBB3 ERBB4 ERBIN ERC1 ERCC2 ERCC5 ERCC6L2 ERG ERG28 ERGIC1 ERGIC2 ERH ERI2 ERI3 ERICH1 ERICH3
ERICH5 ERLEC1 ERLIN1 ERLIN2 ERMARD ERMP1 ERN1 ERN2 ERO1A ERRFI1 ESCO1 ESD ESF1 ESPL1 ESPN ESR1 ESRP2 ESRRA ESYT2 ESYT3 ETFA ETFB ETFBKMT ETFDH ETHE1
ETNK2 ETNPPL ETS1 ETS2 ETV4 ETV6 EVA1A EVA1C EVC EVI5 EVI5L EVPL EWSR1 EXO1 EXOC1 EXOC3L4 EXOC4 EXOC5 EXOC6 EXOC6B EXOSC1 EXOSC10 EXOSC4 EXOSC9 EXT1
EXT2 EXTL3 EYA2 EYA3 EZH1 EZR F10 F11 F11R F13B F2 F5 F7 FAABTP FABP1 FADD FAF1 FAH FAHD2A FAM107B FAM110B FAM114A1 FAM114A2 FAM117A FAM120A
FAM120B FAM135B FAM13A FAM13C FAM151B FAM161B FAM167B FAM168A FAM169A FAM171A1 FAM174B FAM177A1 FAM184A FAM193A FAM194C FAM20A FAM20B FAM20C FAM217B FAM222A FAM234A FAM234B FAM32A FAM3A FAM3B
FAM3C FAM50B FAM53B FAM76A FAM76B FAM8A1 FAM91A1 FANCA FANCC FANCD2 FANCF FANK1 FARP1 FARP2 FARS2 FASN FASTKD1 FASTKD2 FAT3 FAXDC2 FBLIM1 FBLN1 FBLN5 FBLN7 FBN3
FBP1 FBXL12 FBXL13 FBXL17 FBXL19 FBXL4 FBXL9P FBXO11 FBXO15 FBXO17 FBXO31 FBXO33 FBXO38 FBXO41 FBXO42 FBXO43 FBXO6 FBXW10 FBXW11 FBXW2 FCER1G FCHO1 FCHO2 FCHSD2 FCMR
FDXR FEM1A FEM1B FEM1C FER1L5 FER1L6 FERMT1 FERMT2 FERRY3 FETUB FGA FGB FGD2 FGD3 FGD4 FGF19 FGF3 FGFR2 FGFR3 FGFR4 FGG FGGY FGL1 FGR FH
FHAD1 FHIT FHL2 FHL3 FHOD3 FIBCD1 FIBP FIGN FILIP1L FIP1L1 FIRRM FITM1 FKBP10 FKBP14 FKBP15 FKBP1A FKBP5 FKBP6 FKBP7 FKBP8 FKBPL FLJ16124 FLJ33534 FLNB FLNC
FLRT2 FLT3 FLVCR2 FLYWCH2 FMC1 FMN1 FMNL2 FMO5 FN1 FN3K FNBP1 FNBP1L FNDC3A FNDC3B FNIP1 FNIP2 FOCAD FOSL2 FOXA1 FOXA2 FOXA3 FOXD2 FOXG1 FOXJ3 FOXK2
FOXN2 FOXN3 FOXN4 FOXO1 FOXO3 FOXP1 FOXP4 FOXQ1 FOXRED2 FRA10AC1 FRAS1 FREM1 FRG2C FRK FRMD3 FRMD4A FRMD4B FRMD7 FRMD8 FRRS1 FRRS1L FRY FRYL FSAF1 FSD2
FSIP1 FST FTCD FTH1 FTL FTO FTSJ3 FUBP3 FUOM FURIN FUT2 FUT5 FUT6 FUT9 FXN FYB2 FYCO1 FYN FYRD1 FYTTD1 FZD5 G0S2 G6PC1 G6PD GAB1
GAB2 GABBR2 GABPB1 GABRB2 GABRR3 GADD45B GAL3ST1 GAL3ST2 GAL3ST3 GALC GALE GALK1 GALK2 GALM GALNT10 GALNT11 GALNT13 GALNT17 GALNT18 GALNT2 GALNT4 GALNTL6 GALT GAMT GANAB
GANC GAP43 GAPVD1 GAREM1 GARIN2 GARNL3 GAS2 GAS2L3 GATA4 GATA6 GATAD1 GATAD2A GATB GATM GBA1 GBE1 GBP6 GC GCC2 GCHFR GCLC GCM1 GCNT1 GCNT2 GDA
GDAP1L1 GDAP2 GDE1 GDF15 GDF9 GDI2 GDNF GDPD4 GDPD5 GEMIN6 GEN1 GET1 GFM1 GFM2 GFOD1 GFOD2 GFRA3 GFRA4 GGA2 GGA3 GGCT GGCX GGH GGT1 GGT6
GGT7 GHITM GHR GID8 GIGYF2 GIMAP5 GIN1 GINS3 GIP GIPC2 GIT1 GIT2 GJA9 GJB1 GK5 GLB1 GLB1L3 GLCE GLDC GLG1 GLI1 GLI2 GLI4 GLIS3 GLO1
GLRX GLRX2 GLRX5 GLS GLT1D1 GLT8D1 GLTP GLUD1 GLYATL1 GLYCTK GLYR1 GM2A GMCL1 GMDS GMEB2 GMFB GMNN GMPPA GMPR2 GNA11 GNA12 GNA13 GNA14 GNAI1 GNAI3
GNAL GNAO1 GNAQ GNAT1 GNAT2 GNB1 GNB1L GNB5 GNG12 GNG3 GNG4 GNG5 GNG7 GNL1 GNRH1 GOLGA1 GOLGA3 GOLGA4 GOLGA5 GOLGA7B GOLGA8B GOLGB1 GOLIM4 GOLM1 GOLM2
GOLPH3 GOLPH3L GOLT1A GORAB GORASP2 GOSR2 GOT1 GOT2 GP2 GPANK1 GPAT3 GPATCH1 GPATCH2 GPATCH3 GPATCH8 GPBP1L1 GPC3 GPC5 GPC6 GPD1 GPER1 GPHN GPKOW GPN1 GPN2
GPR107 GPR108 GPR157 GPR158 GPR160 GPR161 GPR17 GPR171 GPR20 GPR35 GPR37 GPR39 GPRC5C GPT GPX2 GRAMD1A GRAMD2A GRAMD4 GRB10 GRB14 GRB2 GRB7 GREB1 GRHL1 GRHL2
GRID1 GRID2 GRIK1 GRIK2 GRIK4 GRIN2A GRIN2B GRIN2C GRIN2D GRK3 GRK4 GRK5 GRM3 GRM8 GRN GRPEL2 GSAP GSDMB GSDMD GSDME GSE1 GSK3A GSK3B GSN GSPT1
GSR GSS GSTA1 GSTA2 GSTCD GSTK1 GSTM4 GSTO1 GSTO2 GSTP1 GSTT1 GSX1 GSX2 GTF2E2 GTF2F1 GTF2F2 GTF2H5 GTF2I GTF2IRD1 GTF3C2 GTF3C3 GTF3C5 GTPBP1 GTPBP10 GTPBP2
GTPBP4 GTSF1L GUCA1A GUCA1B GUCA2A GUCA2B GUCD1 GUCY1B2 GUCY2D GULP1 GUSB GXYLT2 H1-0 H1-10 H1-2 H2AC18 H2AC25 H2AX H2BC11 H2BC3 H2BC4 H3-3B H3C4 H3C7 H4C3
H4C8 H6PD HAAO HABP2 HABP4 HACD2 HACD3 HACE1 HACL1 HADH HADHA HADHB HAGH HAL HAO2 HAPSTR1 HARS1 HAUS4 HBP1 HBS1L HCAR3 HCG27 HCN3 HDAC1 HDAC11
HDAC4 HDAC5 HDAC8 HDC HDDC2 HDHD3 HDHD5 HDLBP HEATR4 HEATR5A HECTD1 HECTD4 HECW1 HEG1 HELZ HEPACAM HEPACAM2 HERC2 HERC3 HERPUD1 HES4 HES6 HEXIM1 HEXIM2 HGD
HHAT HHIPL1 HHIPL2 HIBADH HIBCH HIF1A HIGD1A HIKESHI HINT1 HIPK1 HIPK2 HIRA HIVEP1 HIVEP2 HJV HK2 HKDC1 HLCS HLF HLTF HM13 HMCN1 HMG20A HMGA2 HMGCL
HMGCR HMGCS1 HMGCS2 HMGN2 HMGN4 HMOX1 HNF1A HNF1B HNF4A HNMT HNRNPD HNRNPDL HNRNPF HNRNPH1 HNRNPK HNRNPL HNRNPLL HNRNPR HOGA1 HOMER1 HOMER2 HOMEZ HOOK3 HOXA13 HOXA3
HOXB13 HOXC10 HP HPCAL1 HPD HPGD HPN HPR HPS1 HPS4 HPS5 HPSE HRCT1 HRG HS2ST1 HS6ST1 HSD17B11 HSD17B13 HSD17B2 HSD17B4 HSDL1 HSDL2 HSF2BP HSP90B1 HSPA12A
HSPA1L HSPA4 HSPA5 HSPD1 HSPE1 HSPG2 HSPH1 HTATIP2 HTR3B HTR4 HTRA2 HTT HUNK HUS1 HVCN1 HYAL1 HYAL2 HYCC1 HYCC2 ICA1 ICA1L ICAM1 ICE1 ICMT ICOSLG
ID1 ID2 ID3 IDH1 IDH3B IDNK IDUA IER3 IER5L IFFO1 IFI35 IFIT1B IFIT3 IFIT5 IFNAR2 IFNGR1 IFNGR2 IFNLR1 IFRD1 IFRD2 IFT122 IFT140 IFT172 IFT20 IFT27
IFT46 IFT52 IFT54 IFT70A IFT70B IFT80 IFT88 IGBP1 IGF1 IGF1R IGF2BP1 IGF2BP2 IGF2BP2-AS1 IGF2BP3 IGF2R IGFBP1 IGFBP2 IGFBP6 IGFLR1 IGHMBP2 IGSF1 IGSF21 IKBIP IKZF4 IKZF5
IL11RA IL13RA1 IL15RA IL17F IL17RE IL1A IL1B IL1R1 IL1R2 IL1RAP IL1RAPL1 IL1RN IL20RB IL22RA1 IL23R IL27 IL31RA IL32 IL33 IL4R IL6R IL6ST IL7 ILF3 ILRUN
IMMP2L IMMT IMP3 IMP4 IMPA1 IMPA2 IMPG1 INAVA INCA1 INCENP INF2 ING2 ING3 ING4 INHBA INHBC INHBE INKA2 INO80 INO80B INO80C INO80D INPP1 INPP4A INPP5A
INPP5B INPP5D INPP5F INSC INSIG2 INSR INTS1 INTS14 INTS3 INTS4 INTS9 INVS IP6K1 IPMK IPO11 IPO4 IPO9 IPPK IQCN IQGAP1 IQGAP2 IQSEC1 IRAK2 IREB2 IRF2
IRF2BP2 IRF2BPL IRF3 IRF5 IRF6 IRS1 ISCA1 ISL2 ISM1 ISM2 ISOC1 ISOC2 ISY1 ITCH ITFG2 ITGA10 ITGA11 ITGA2 ITGA6 ITGAD ITGAE ITGAV ITGB1 ITGB1BP1 ITGB2
ITGB3 ITGB3BP ITGB4 ITGB5 ITGB8 ITGBL1 ITIH2 ITIH3 ITM2B ITPA ITPK1 ITPR1 ITPR2 ITPR3 ITPRID2 ITPRIPL1 ITPRIPL2 IVD IWS1 IYD JADE1 JADE3 JAG1 JAK1 JAKMIP2
JAML JARID2 JDP2 JMJD1C JMJD8 JOSD1 JOSD2 JPH2 JRK JRKL JUP KALRN KANK1 KANK4 KANSL1L KANSL3 KAT14 KAT6A KAT6B KAT7 KATNAL1 KATNAL2 KATNB1 KATNIP KAZALD1
KBTBD12 KBTBD4 KBTBD6 KBTBD7 KCMF1 KCNAB1 KCNAB2 KCNB1 KCNC1 KCNC3 KCND3 KCNE1 KCNE3 KCNH6 KCNH7 KCNIP4 KCNK15 KCNMA1 KCNN3 KCNQ1 KCNQ4 KCNT2 KCNV2 KCTD1 KCTD10
KCTD15 KCTD17 KCTD20 KCTD21 KCTD5 KDELR2 KDM1A KDM1B KDM2A KDM2B KDM3A KDM4A KDM4C KDM5A KDM6A KDM6B KDM8 KGD4 KHDC4 KHDRBS3 KHK KHNYN KIAA0232 KIAA0319L KIAA0753
KIAA0825 KIAA1217 KIAA1549 KIAA1755 KIAA1958 KIAA2013 KIDINS220 KIF13A KIF16B KIF17 KIF18A KIF1B KIF20B KIF21A KIF21B KIF24 KIF25 KIF26B KIF27 KIF3B KIF4B KIF5A KIF5B KIF6 KIFC1
KIFC3 KIN KIRREL3 KITLG KIZ KL KLB KLF11 KLF12 KLF3 KLF6 KLHDC1 KLHDC10 KLHDC2 KLHDC7A KLHL11 KLHL18 KLHL2 KLHL20 KLHL21 KLHL23 KLHL25 KLHL27 KLHL28 KLHL3
KLHL35 KLHL38 KLHL5 KLHL6 KLHL8 KMT2A KMT2C KMT2E KMT5A KNG1 KNL1 KNOP1 KNTC1 KPNA2 KPNA3 KPNB1 KRAS KRCC1 KREMEN1 KRR1 KRT18 KRT8 KRTAP3-2 KRTAP3-3 KRTAP5-11
KRTAP5-7 KRTCAP2 KRTDAP KSR2 KTN1 KYAT1 KYAT3 KYNU L1TD1 L2HGDH L3HYPDH L3MBTL1 L3MBTL2 L3MBTL3 L3MBTL4 LACTB2 LAD1 LAG3 LAMA2 LAMA3 LAMA5 LAMB1 LAMB2 LAMB4 LAMC1
LAMC2 LAMP1 LAMP2 LAMTOR1 LAMTOR5 LAPTM4A LAPTM4B LARGE1 LARP1 LARP1B LARP4 LARS1 LARS2 LAS1L LASP1 LAT2 LATS1 LATS2 LBP LBX2 LCA5 LCE2D LCK LCLAT1 LCMT1
LCN12 LCOR LCP1 LDAH LDB2 LDB3 LDHA LDHD LDLR LDLRAD1 LDLRAD4 LDLRAP1 LEKR1 LEMD2 LEMD3 LENG9 LEPR LEPROTL1 LETM1 LETMD1 LGALS2 LGALS3 LGALS4 LGALS8 LGI1
LGI4 LGR4 LGR5 LGR6 LHFPL2 LHFPL6 LHPP LHX4 LIAS LIF LIFR LIMA1 LIMD1 LIME1 LIMK2 LIN28B LIN52 LIN54 LIN7A LINC00479 LINC00518 LINC00526 LINC00574 LINC02913 LINC03124
LINS1 LIPA LIPC LIPE LIPT1 LITAF LIX1 LMAN2 LMBR1 LMBRD1 LMBRD2 LMNA LMNB1 LMNTD1 LMO3 LMO7 LMTK2 LMX1A LNP1 LNPK LNX1 LNX2 LOC389199 LOC392145 LOC401052
LOX LOXL4 LPAL2 LPCAT1 LPCAT3 LPGAT1 LPIN1 LPIN2 LPIN3 LPP LPXN LRBA LRCH1 LRCH3 LRFN3 LRFN5 LRIF1 LRIG1 LRIG2 LRIG3 LRMDA LRP1 LRP10 LRP11 LRP1B
LRP2 LRP4 LRP5 LRPPRC LRR1 LRRC1 LRRC2 LRRC20 LRRC27 LRRC28 LRRC3 LRRC40 LRRC41 LRRC43 LRRC46 LRRC47 LRRC49 LRRC61 LRRC69 LRRC74A LRRC75A LRRC8A LRRC8B LRRC8D LRRC8E
LRRFIP1 LRRFIP2 LRRK1 LRRTM4 LRSAM1 LSAMP LSG1 LSM1 LSM14A LSM14B LSM2 LSM4 LSM5 LSM7 LTB4R2 LTBP1 LTBP2 LTBP3 LTBP4 LTK LTN1 LTO1 LTV1 LUC7L3 LURAP1
LURAP1L LUZP1 LY6E LY75 LY86 LY96 LYPD6 LYRM4 LYSMD1 LYZ LYZL2 LZIC LZTS3 M1AP MAB21L3 MACC1 MACF1 MACO1 MACROD2 MACROH2A2 MAD1L1 MAF MAFF MAFK MAGI1
MAGI2 MAGI3 MAGOH MAGT1 MAIP1 MAL2 MALL MALSU1 MAMDC2 MAML1 MAML2 MAML3 MAN1A1 MAN2B1 MAN2C1 MANBA MANBAL MANEA MANF MANSC1 MAOA MAOB MAP2K3 MAP2K5 MAP2K6
MAP3K11 MAP3K14 MAP3K19 MAP3K6 MAP3K7 MAP3K7CL MAP3K8 MAP4 MAP4K3 MAP4K4 MAP6 MAP7 MAP7D2 MAPK1 MAPK10 MAPK13 MAPK14 MAPK8 MAPK9 MAPKAP1 MAPKBP1 MAPRE1 MAPRE2 MAPRE3 MAPT
MARCHF6 MARCHF7 MARF1 MARK2 MARK3 MARK4 MARVELD2 MASP1 MASP2 MAST1 MAST2 MAST3 MAST4 MAT1A MATCAP2 MATN3 MAX MB21D2 MBD1 MBD3 MBL2 MBNL1 MBNL2 MBNL3 MBOAT1
MBP MBTPS2 MC1R MCF2L MCL1 MCM10 MCM3 MCM5 MCM6 MCM8 MCM9 MCPH1 MCTP1 MCU MCUB MCUR1 MDH1B MDH2 MDM4 MDN1 ME1 ME2 ME3 MEA1 MECOM
MECP2 MED1 MED11 MED12L MED13L MED15 MED18 MED19 MED23 MED24 MED4 MED8 MEF2A MEF2D MEGF11 MEGF6 MEGF9 MEI1 MEIOB MEIS1 MEIS2 MEMO1 MEOX1 MEP1A MEP1B
MERTK MET METAP1D METTL15 METTL17 METTL18 METTL21A METTL24 METTL27 METTL3 METTL8 METTL9 MEX3A MFAP1 MFHAS1 MFN2 MFSD11 MFSD12 MGAT1 MGAT4A MGAT5 MGAT5B MGC20647 MGME1 MGMT
MGRN1 MGST2 MIA2 MIA3 MICAL2 MICAL3 MICOS10 MICOS13 MICU1 MICU2 MICU3 MID1IP1 MIDEAS MIDN MIEF1 MIEN1 MIER1 MIGA1 MIGA2 MIIP MIMS2 MINDY1 MINDY2 MINDY3 MINK1
MINPP1 MIPEP MIPOL1 MIR1915HG MIR22HG MIR99AHG MISO1 MISP MITD1 MIX23 MIXL1 MLANA MLEC MLF2 MLH1 MLH3 MLIP MLKL MLLT1 MLLT10 MLLT3 MLLT6 MLN MLXIP MLXIPL
MLYCD MMADHC MMD MMP11 MMP15 MMP17 MMP20 MMP3 MMP9 MMS19 MMS22L MNAT1 MND1 MNS1 MOB1A MOB3A MOB3B MOCS1 MOCS2 MOGAT1 MOGAT2 MOGAT3 MOGS MON1A MON2
MORC1 MORC4 MORF4L1 MORN1 MORN5 MOV10 MOV10L1 MPC1 MPC2 MPDU1 MPDZ MPHOSPH10 MPI MPL MPLKIP MPP1 MPP3 MPPE1 MPPED1 MPPED2 MPRIP MPV17L MPZL1 MPZL2 MR1
MRAP MRAS MRE11 MRGPRF MROH7 MROH8 MRPL1 MRPL10 MRPL11 MRPL12 MRPL13 MRPL14 MRPL15 MRPL16 MRPL18 MRPL19 MRPL2 MRPL21 MRPL23 MRPL24 MRPL27 MRPL3 MRPL30 MRPL33 MRPL4
MRPL42 MRPL43 MRPL44 MRPL46 MRPL47 MRPL48 MRPL52 MRPL53 MRPL57 MRPL58 MRPS10 MRPS15 MRPS16 MRPS18A MRPS18C MRPS2 MRPS21 MRPS22 MRPS23 MRPS27 MRPS28 MRPS30 MRPS31 MRPS33 MRPS35
